Organism: Homo sapiens
Source: miEAA, GO Annotations indirect mature

microRNAs (20):
- hsa-miR-6736-3p
- hsa-miR-6852-5p
- hsa-miR-6742-3p
- hsa-miR-448
- hsa-miR-1-3p
- hsa-miR-4772-3p
- hsa-miR-6890-3p
- hsa-miR-6787-3p
- hsa-miR-6774-3p
- hsa-miR-146a-5p
- hsa-miR-6722-5p
- hsa-miR-3605-3p
- hsa-miR-6783-3p
- hsa-miR-939-3p
- hsa-miR-1343-3p
- hsa-miR-5197-5p
- hsa-miR-324-3p
- hsa-miR-1304-3p
- hsa-miR-652-3p
- hsa-miR-216a-5p

microRNA set: initiation of neural tube closure (GO:0021993)
